3-hydroxyisobutyryl-CoA hydrolase activity
Pseudomonas aeruginosa PAO1, Gene Ontology annotations

Catalysis of the reaction: 3-hydroxy-2-methylpropanoyl-CoA + H2O = CoA + 3-hydroxy-2-methylpropanoate.

Identifier: GO:0003860
Parent terms: is a short-chain fatty acyl-CoA hydrolase activity
Aspect: molecular function
Evidence codes: IBA biological aspect of ancestor; IEA electronic annotation

Genes annotated directly (1):
- PA0744 (enoyl-CoA hydratase): enables, IEA; IBA
